Phenotype: normal growth on dimethyl sulfoxide
Species: Schizosaccharomyces pombe
Database: PomBase single-locus phenotype annotations
Description: A phenotype in which vegetative cell population growth is normal (i.e. indistinguishable from wild type) in a medium containing dimethyl sulfoxide.
Identifier: FYPO:0004675
Synonyms: normal cell population growth in presence of dimethyl sulfoxide; normal cell population growth on dimethyl sulfoxide; normal cell population growth on DMSO; normal growth on dimethyl sulphoxide; normal vegetative cell population growth on dimethyl sulfoxide
Parent terms: is a normal vegetative cell population growth

Genes whose perturbation gives this phenotype (2):
- ura4 (orotidine 5'-phosphate decarboxylase Ura4): ura4delta (deletion, cell growth assay) PMID:11821054
- pxl1 (paxillin-like protein Pxl1): pxl1-P18A+AxxA6 (amino_acid_mutation, Not assayed or wild type, cell growth assay) PMID:35108037; pxl1-P18A (amino_acid_mutation, Not assayed or wild type, cell growth assay) PMID:35108037; pxl1-AxxA6 (amino_acid_mutation, Not assayed or wild type, cell growth assay) PMID:35108037
